Transcription factor: CTBP1 (C-terminal binding protein 1)
Organism: Homo sapiens
Source: TFLink, small- and large-scale evidence (part 1 of 3)

Targets (9804):
A4GALT, AAAS, AACS, AAGAB, AAK1, AAMDC, AAMP, AANAT, AAR2, AARD, AARS1, AARS2, AARSD1, AASDHPPT, AASS, AATF, ABCA12, ABCA2, ABCA3, ABCA5, ABCA7, ABCB10, ABCB7, ABCB9, ABCC1,
ABCC12, ABCC3, ABCC4, ABCC5, ABCD2, ABCD3, ABCD4, ABCF1, ABCF2, ABCF3, ABCG4, ABHD1, ABHD10, ABHD11, ABHD12, ABHD13, ABHD14A, ABHD14A-ACY1, ABHD14B, ABHD15, ABHD16A, ABHD17B, ABHD17C, ABHD18, ABHD3,
ABHD5, ABHD8, ABI2, ABITRAM, ABLIM2, ABR, ABRACL, ABRAXAS2, ABT1, ABTB2, ABTB3, ACAA1, ACAA2, ACACA, ACACB, ACAD11, ACAD9, ACADM, ACADS, ACAP2, ACAP3, ACAT1, ACBD3, ACBD5, ACBD6,
ACBD7, ACCS, ACD, ACER1, ACHE, ACIN1, ACKR2, ACLY, ACO1, ACO2, ACOT13, ACOT7, ACOT8, ACOT9, ACOX1, ACOX2, ACOX3, ACOXL, ACP1, ACP2, ACP3, ACP6, ACSF2, ACSF3, ACSL3,
ACSL4, ACSL6, ACSM1, ACSM4, ACSS2, ACSS3, ACTB, ACTL6A, ACTL6B, ACTN1, ACTN3, ACTN4, ACTR10, ACTR1A, ACTR1B, ACTR2, ACTR3, ACTR3C, ACTR5, ACTR6, ACTR8, ACTRT3, ACVR1, ACVR1B, ACVR1C,
ACVR2A, ACVR2B, ACVRL1, ACY1, ACYP1, ACYP2, ADA, ADAM10, ADAM15, ADAM17, ADAM22, ADAM29, ADAM8, ADAM9, ADAMTS15, ADAMTS17, ADAMTS19, ADAMTS6, ADAMTS7, ADAMTS9, ADAMTSL4, ADAMTSL5, ADAP1, ADAP2, ADAR,
ADARB1, ADAT1, ADAT2, ADAT3, ADCK1, ADCK2, ADCY5, ADCY6, ADCY7, ADGRA2, ADGRA3, ADGRB1, ADGRB3, ADGRE5, ADGRF2P, ADGRF4, ADGRG1, ADGRG6, ADGRG7, ADGRL1, ADGRV1, ADH5, ADHFE1, ADI1, ADIPOQ,
ADIPOR1, ADIPOR2, ADISSP, ADK, ADM, ADNP, ADO, ADORA1, ADORA2A, ADORA3, ADPGK, ADPRH, ADPRHL1, ADPRM, ADPRS, ADRA1D, ADRA2B, ADRA2C, ADRB1, ADRM1, ADSL, ADSS1, ADSS2, AEBP2, AEN,
AFAP1, AFDN, AFF1, AFF3, AFF4, AFG1L, AFG2A, AFG2B, AFG3L2, AFMID, AFTPH, AGA, AGAP1, AGAP2, AGAP3, AGBL5, AGFG1, AGFG2, AGGF1, AGK, AGL, AGO2, AGO3, AGO4, AGPAT1,
AGPAT2, AGPAT3, AGPAT5, AGR2, AGR3, AGRN, AGTPBP1, AHCTF1, AHCY, AHCYL1, AHCYL2, AHDC1, AHI1, AHNAK, AHNAK2, AHR, AHRR, AHSA1, AHSA2P, AIF1, AIF1L, AIFM1, AIFM2, AIFM3, AIG1,
AIMP1, AJUBA, AK1, AK2, AK6, AK7, AK9, AKAP1, AKAP10, AKAP11, AKAP13, AKAP17A, AKAP19, AKAP3, AKAP8, AKAP9, AKIRIN1, AKIRIN2, AKNAD1, AKR1A1, AKR1B15, AKR1D1, AKR7A2, AKT1, AKTIP,
ALAD, ALAS1, ALCAM, ALDH18A1, ALDH1A2, ALDH1B1, ALDH1L2, ALDH3A2, ALDH3B2, ALDH4A1, ALDH5A1, ALDH6A1, ALDH7A1, ALDOA, ALG1, ALG10, ALG10B, ALG11, ALG12, ALG13, ALG2, ALG3, ALG5, ALG8, ALKBH1,
ALKBH2, ALKBH3, ALKBH4, ALKBH5, ALKBH6, ALKBH7, ALMS1, ALOX12B, ALOXE3, ALPL, ALS2, ALYREF, AMBP, AMBRA1, AMD1, AMDHD1, AMDHD2, AMFR, AMHR2, AMIGO2, AMMECR1L, AMN, AMN1, AMOT, AMOTL2,
AMPD2, AMPD3, AMPH, AMT, AMZ2, ANAPC11, ANAPC15, ANAPC16, ANAPC2, ANAPC4, ANAPC5, ANAPC7, ANG, ANGPTL4, ANGPTL6, ANK3, ANKAR, ANKDD1A, ANKDD1B, ANKEF1, ANKFY1, ANKHD1, ANKHD1-EIF4EBP3, ANKIB1, ANKLE2,
ANKMY1, ANKMY2, ANKRA2, ANKRD1, ANKRD10, ANKRD11, ANKRD13A, ANKRD13B, ANKRD13C, ANKRD13C-DT, ANKRD13D, ANKRD16, ANKRD17, ANKRD18A, ANKRD2, ANKRD20A4P, ANKRD22, ANKRD23, ANKRD24, ANKRD28, ANKRD29, ANKRD31, ANKRD34A, ANKRD34B, ANKRD35,
ANKRD36, ANKRD36B, ANKRD36C, ANKRD37, ANKRD39, ANKRD40, ANKRD40CL, ANKRD44, ANKRD46, ANKRD50, ANKRD53, ANKRD54, ANKRD63, ANKRD9, ANKS1A, ANKS1B, ANKS3, ANKS6, ANKZF1, ANLN, ANO10, ANO6, ANO7, ANO8, ANO9,
ANP32A, ANP32B, ANP32E, ANPEP, ANTKMT, ANTXR1, ANTXR2, ANTXRL, ANXA1, ANXA11, ANXA2, ANXA2R, ANXA3, ANXA4, ANXA6, ANXA7, ANXA9, AOPEP, AOX1, AP1AR, AP1G1, AP1G2, AP1M1, AP1M2, AP1S1,
AP1S2, AP1S3, AP2A1, AP2A2, AP2M1, AP2S1, AP3B1, AP3B2, AP3D1, AP3M1, AP3M2, AP3S2, AP4B1, AP4E1, AP4M1, AP5B1, AP5M1, AP5S1, AP5Z1, APAF1, APBA1, APBA2, APBB1, APBB2, APBB3,
APC2, APCDD1L, APEH, APEX1, APEX2, APH1B, API5, APIP, APLN, APMAP, APOBEC1, APOBEC3C, APOBEC3D, APOD, APOLD1, APOM, APOO, APOOL, APPBP2, APPL1, APRT, APTX, AQP10, AQP11, AQP5,
AQP7, AQP8, AQR, ARAP1, ARB2A, AREG, AREL1, ARF4, ARF5, ARF6, ARFGAP1, ARFGAP2, ARFGEF1, ARFGEF2, ARFIP1, ARFRP1, ARG2, ARGLU1, ARHGAP1, ARHGAP10, ARHGAP12, ARHGAP15, ARHGAP17, ARHGAP19, ARHGAP21,
ARHGAP22, ARHGAP24, ARHGAP25, ARHGAP26, ARHGAP27, ARHGAP28, ARHGAP29, ARHGAP32, ARHGAP4, ARHGAP40, ARHGAP45, ARHGAP5, ARHGDIA, ARHGEF1, ARHGEF10, ARHGEF11, ARHGEF12, ARHGEF15, ARHGEF16, ARHGEF17, ARHGEF19, ARHGEF2, ARHGEF26, ARHGEF37, ARHGEF38,
ARHGEF40, ARHGEF5, ARHGEF6, ARID1A, ARID1B, ARID2, ARID3B, ARID3C, ARID4A, ARID4B, ARID5B, ARIH1, ARIH2, ARIH2OS, ARK2N, ARL11, ARL13B, ARL14EP, ARL15, ARL16, ARL2, ARL2-SNX15, ARL2BP, ARL3, ARL4A,
ARL4C, ARL5A, ARL6, ARL6IP1, ARL6IP4, ARL6IP6, ARL8B, ARMC1, ARMC10, ARMC2, ARMC9, ARMCX1, ARMCX5, ARMCX6, ARMH1, ARMH3, ARMH4, ARNT, ARPC1A, ARPC1B, ARPC2, ARPC3, ARPC4, ARPC4-TTLL3, ARPC5,
ARPC5L, ARPP19, ARRB1, ARRB2, ARRDC2, ARRDC3, ARRDC4, ARSA, ARSD, ARSJ, ARSK, ARV1, ARVCF, ASAP2, ASB13, ASB6, ASB7, ASB8, ASCC1, ASCC2, ASCC3, ASCL1, ASCL2, ASDURF, ASF1A,
ASF1B, ASH2L, ASIC1, ASIC3, ASL, ASMT, ASMTL, ASNS, ASNSD1, ASPH, ASPHD1, ASPHD2, ASPNAT, ASTN2, ASXL1, ASXL2, ASXL3, ATAD1, ATAD2, ATAD2B, ATAD3A, ATAD3B, ATAD5, ATAT1, ATF1,
ATF2, ATF3, ATF6, ATF7, ATF7-NPFF, ATF7IP, ATF7IP2, ATG10, ATG12, ATG13, ATG14, ATG16L1, ATG16L2, ATG3, ATG4A, ATG4B, ATG4C, ATG4D, ATG5, ATG7, ATG9A, ATG9B, ATIC, ATL1, ATL2,
ATL3, ATM, ATMIN, ATN1, ATOSA, ATOSB, ATOX1, ATP10D, ATP13A1, ATP13A2, ATP13A3, ATP13A4, ATP1A1, ATP1A3, ATP1B1, ATP1B3, ATP2A2, ATP2A3, ATP2B1, ATP2B4, ATP2C2, ATP4A, ATP5F1E, ATP5F1EP2, ATP5IF1,
ATP5MC1, ATP5MC3, ATP5ME, ATP5MF, ATP5MF-PTCD1, ATP5MG, ATP5MJ, ATP5MK, ATP5PB, ATP5PD, ATP5PO, ATP6AP1, ATP6AP2, ATP6V0A1, ATP6V0A2, ATP6V0A4, ATP6V0C, ATP6V0E1, ATP6V0E2, ATP6V1A, ATP6V1B1, ATP6V1B2, ATP6V1C1, ATP6V1E2, ATP6V1F,
ATP6V1G1, ATP6V1G2, ATP6V1G2-DDX39B, ATP7B, ATP8A1, ATP8A2, ATP8B1, ATP8B2, ATP8B3, ATP8B4, ATP9A, ATP9B, ATPAF2, ATPSCKMT, ATR, ATRAID, ATRIP, ATRN, ATXN1, ATXN1L, ATXN2, ATXN2L, ATXN3, ATXN7, ATXN7L1,
ATXN7L3, AUNIP, AUP1, AURKA, AURKAIP1, AVEN, AVIL, AVL9, AVPI1, AVPR2, AXIN1, AXIN2, AZI2, AZIN1, B2M, B3GALNT1, B3GALNT2, B3GALT4, B3GALT6, B3GAT3, B3GLCT, B3GNT2, B3GNT3, B3GNT8, B4GALNT1,
B4GALNT2, B4GALNT3, B4GALT1, B4GALT3, B4GALT4, B4GALT5, B4GALT6, B4GALT7, B4GAT1, B9D1, BACE1, BACE2, BACH1, BACH2, BAD, BAG1, BAG2, BAG3, BAG5, BAG6, BAHCC1, BAIAP2L1, BANF1, BANK1, BAP1,
BAP18, BARD1, BARHL1, BARX2, BATF, BATF2, BATF3, BAX, BAZ1B, BAZ2A, BAZ2B, BBC3, BBIP1, BBLN, BBOF1, BBS1, BBS10, BBS12, BBS4, BBS9, BBX, BCAM, BCAN, BCAP29, BCAR1,
BCAR3, BCAS1, BCAS2, BCAS3, BCAS4, BCAT2, BCCIP, BCKDHB, BCKDK, BCL10, BCL11B, BCL2, BCL2L1, BCL2L11, BCL2L12, BCL2L14, BCL2L2, BCL3, BCL6, BCL6B, BCL7A, BCL7B, BCL7C, BCL9L, BCLAF1,
BCORL1, BCR, BCS1L, BDH1, BDKRB1, BDKRB2, BDP1, BECN1, BEND3, BEND6, BEST1, BET1, BEX3, BEX4, BFSP1, BHLHA9, BHLHE40, BHLHE41, BICD1, BICD2, BICDL1, BICDL2, BICRA, BICRAL, BID,
BIN1, BIN2, BIRC2, BIRC3, BIRC5, BIRC6, BIVM, BIVM-ERCC5, BKGD, BLACE, BLCAP, BLM, BLMH, BLNK, BLOC1S1, BLOC1S2, BLOC1S3, BLOC1S4, BLOC1S5, BLOC1S5-TXNDC5, BLOC1S6, BLTP2, BLTP3A, BLTP3B, BLVRB,
BLZF1, BMF, BMI1, BMP1, BMP2K, BMP4, BMP6, BMP7, BMP8A, BMPER, BMPR1A, BMPR1B, BMPR2, BMS1, BNC1, BNIP1, BNIP2, BNIP3, BNIP3L, BNIPL, BOD1, BOD1L1, BOLA1, BOLA3, BOP1,
BORA, BORCS5, BORCS6, BORCS7, BORCS7-ASMT, BORCS8, BPHL, BPIFC, BPNT1, BPTF, BRAF, BRAP, BRAT1, BRCA1, BRCA2, BRCC3, BRD1, BRD10, BRD2, BRD3, BRD3OS, BRD7, BRD8, BRF1, BRF2,
BRI3, BRI3BP, BRINP2, BRINP3, BRIP1, BRIX1, BRK1, BRME1, BRMS1, BRMS1L, BROX, BRPF1, BRPF3, BRSK1, BRSK2, BRWD1, BSDC1, BSG, BST2, BTAF1, BTBD1, BTBD19, BTBD7, BTBD9, BTD,
BTF3, BTF3L4, BTG1, BTG2, BTG3, BTN2A2, BTNL9, BUB1B, BUB3, BUD13, BUD31, BYSL, BZW1, BZW2, C10orf143, C10orf53, C10orf67, C11orf16, C11orf21, C11orf24, C11orf68, C11orf71, C11orf91, C11orf98, C12orf43,
C12orf57, C12orf76, C14orf119, C14orf132, C14orf93, C15orf40, C15orf61, C16orf46, C16orf95, C17orf100, C17orf58, C17orf67, C17orf75, C18orf21, C18orf32, C18orf54, C19orf25, C19orf33, C19orf38, C19orf47, C19orf48P, C19orf53, C19orf73, C1D, C1GALT1,
C1GALT1C1, C1GALT1C1L, C1orf116, C1orf159, C1orf167, C1orf174, C1orf21, C1orf35, C1orf50, C1orf53, C1orf74, C1orf87, C1QL1, C1QL4, C1QTNF2, C1QTNF6, C1QTNF9, C1RL, C21orf58, C21orf91, C22orf39, C22orf46P, C2CD2, C2CD2L, C2CD3,
C2CD4A, C2CD5, C2orf15, C2orf68, C2orf69, C2orf76, C2orf81, C2orf92, C3orf38, C3orf52, C3orf70, C3orf80, C4orf33, C4orf36, C4orf46, C5orf15, C5orf22, C5orf63, C6orf120, C6orf132, C6orf141, C6orf47, C6orf52, C6orf62, C7orf57,
C8G, C8orf33, C8orf44, C8orf58, C8orf76, C8orf82, C9orf152, C9orf40, C9orf78, C9orf85, CA11, CA12, CA13, CA14, CA2, CA8, CAAP1, CAB39, CAB39L, CABIN1, CABLES1, CABLES2, CABP1, CACFD1, CACHD1,
CACNA1A, CACNA1E, CACNA1G, CACNA1H, CACNA1S, CACNA2D4, CACNB2, CACNB3, CACNG2, CACNG4, CACNG7, CACTIN, CACUL1, CAD, CADM4, CADPS2, CAGE1, CALB2, CALCA, CALCOCO1, CALCOCO2, CALCR, CALHM2, CALHM3, CALHM5,
CALHM6, CALM1, CALM2, CALM3, CALR, CALU, CALY, CAMK1D, CAMK2A, CAMK2D, CAMK2G, CAMK2N1, CAMK4, CAMKK1, CAMKK2, CAMKMT, CAMLG, CAMP, CAMSAP1, CAMSAP2, CAMSAP3, CAMTA1, CAMTA2, CAND1, CANT1,
CANX, CAP1, CAPN10, CAPN11, CAPN12, CAPN14, CAPN15, CAPN5, CAPN8, CAPN9, CAPNS1, CAPRIN1, CAPRIN2, CAPS2, CAPZA2, CAPZB, CARD10, CARD14, CARD19, CARD8, CARINH, CARM1, CARNMT1, CARS1, CARS2,
CASC3, CASKIN2, CASP10, CASP2, CASP6, CASP7, CASP8, CASP9, CASS4, CAST, CASTOR1, CASTOR2, CASTOR3P, CASZ1, CAT, CATSPER1, CATSPER4, CATSPERD, CATSPERE, CATSPERG, CATSPERQ, CAV1, CBFA2T2, CBFB, CBL,
CBLB, CBLC, CBLL1, CBLN1, CBLN3, CBR1, CBR4, CBX1, CBX2, CBX3, CBX4, CBX6, CBX7, CBX8, CC2D1A, CC2D1B, CC2D2B, CCAR1, CCAR2, CCBE1, CCDC102B, CCDC107, CCDC116, CCDC117, CCDC12,
CCDC122, CCDC124, CCDC125, CCDC126, CCDC137, CCDC138, CCDC142, CCDC148, CCDC15, CCDC157, CCDC159, CCDC163, CCDC169, CCDC171, CCDC174, CCDC175, CCDC177, CCDC18, CCDC183, CCDC184, CCDC186, CCDC187, CCDC191, CCDC192, CCDC194,
CCDC22, CCDC24, CCDC28A, CCDC3, CCDC33, CCDC38, CCDC40, CCDC43, CCDC50, CCDC57, CCDC59, CCDC6, CCDC63, CCDC70, CCDC71, CCDC71L, CCDC74A, CCDC74B, CCDC77, CCDC78, CCDC82, CCDC83, CCDC85A, CCDC85B, CCDC85C,
CCDC87, CCDC88A, CCDC88B, CCDC88C, CCDC90B, CCDC92, CCDC93, CCDC97, CCDC9B, CCHCR1, CCKBR, CCL26, CCL27, CCL4L1, CCM2, CCN1, CCN2, CCN4, CCN5, CCNA2, CCNB1IP1, CCNB2, CCNC, CCND1, CCND3,
CCNDBP1, CCNE1, CCNE2, CCNF, CCNG1, CCNG2, CCNH, CCNI, CCNJ, CCNJL, CCNK, CCNL1, CCNL2, CCNO, CCNP, CCNT2, CCNY, CCNYL1, CCP110, CCPG1, CCR3, CCS, CCSAP, CCSER1, CCSER2,
CCT2, CCT4, CCT5, CCT6A, CCT6B, CCT7, CCT8, CCZ1B, CD109, CD164, CD207, CD209, CD22, CD226, CD24, CD274, CD2AP, CD2BP2, CD300A, CD300H, CD300LG, CD37, CD3D, CD46, CD55,
CD58, CD59, CD63, CD70, CD83, CD8A, CD99, CDAN1, CDC123, CDC14B, CDC16, CDC20, CDC23, CDC25A, CDC25B, CDC25C, CDC26, CDC27, CDC34, CDC37, CDC37L1, CDC40, CDC42, CDC42BPG, CDC42EP2,
CDC42EP4, CDC42SE1, CDC42SE2, CDC50A, CDC73, CDCA2, CDCA3, CDCA4, CDCA5, CDCA7, CDCA7L, CDH15, CDH18, CDH23, CDH26, CDH5, CDHR2, CDHR3, CDIP1, CDIPT, CDK1, CDK10, CDK11A, CDK11B, CDK12,
CDK13, CDK17, CDK18, CDK20, CDK2AP2, CDK4, CDK5R1, CDK5RAP1, CDK5RAP2, CDK8, CDK9, CDKAL1, CDKL1, CDKL2, CDKL3, CDKL4, CDKL5, CDKN1B, CDKN2A, CDKN2AIP, CDKN2B, CDKN2C, CDKN2D, CDKN3, CDNF,
CDPF1, CDR2, CDR2L, CDS1, CDS2, CDV3, CDYL2, CEACAM19, CEACAM21, CEACAM5, CEACAM6, CEACAM7, CEBPA, CEBPB, CEBPD, CEBPG, CEBPZ, CELF1, CELF2, CELF3, CELF4, CELF6, CELSR1, CELSR2, CELSR3,
CEMIP, CEMIP2, CEMP1, CENATAC, CENPA, CENPBD1P, CENPE, CENPF, CENPH, CENPI, CENPK, CENPL, CENPM, CENPP, CENPQ, CENPS, CENPU, CENPW, CENPX, CEP104, CEP112, CEP120, CEP128, CEP131, CEP135,
CEP15, CEP170, CEP170B, CEP19, CEP192, CEP20, CEP290, CEP350, CEP43, CEP55, CEP57, CEP57L1, CEP63, CEP68, CEP76, CEP78, CEP83, CEP85, CEP89, CEP95, CEPT1, CERCAM, CERS1, CERS2, CERS4,
CERS5, CERT1, CES2, CES5A, CETN1, CETN2, CETN3, CFAP184, CFAP20, CFAP206, CFAP20DC, CFAP210, CFAP276, CFAP298, CFAP298-TCP10L, CFAP299, CFAP36, CFAP410, CFAP418, CFAP43, CFAP45, CFAP52, CFAP54, CFAP61, CFAP65,
CFAP69, CFAP73, CFAP90, CFAP91, CFAP96, CFAP97, CFAP97D2, CFAP99, CFDP1, CFL1, CFL2, CGB1, CGB2, CGB7, CGGBP1, CGN, CGREF1, CGRRF1, CHAC1, CHAC2, CHAF1A, CHAMP1, CHCHD1, CHCHD2, CHCHD5,
CHCHD6, CHCHD7, CHCT1, CHD1, CHD1L, CHD2, CHD4, CHD6, CHD7, CHD8, CHD9, CHEK2, CHERP, CHFR, CHIC1, CHIT1, CHKA, CHKB, CHKB-CPT1B, CHLSN, CHM, CHMP1A, CHMP1B, CHMP2A, CHMP3,
CHMP4A, CHMP4B, CHMP5, CHMP6, CHMP7, CHN1, CHN2, CHPF, CHPF2, CHPT1, CHRAC1, CHRD, CHRNA5, CHRNE, CHST10, CHST12, CHST15, CHSY1, CHSY3, CHTF18, CHTF8, CHTOP, CHUK, CHURC1, CHURC1-FNTB,
CIAO1, CIAO2A, CIAO2B, CIAO3, CIART, CIB1, CIB3, CIB4, CIC, CILK1, CILP, CIMIP5, CINP, CIP2A, CIPC, CIRBP, CISD1, CISD2, CISH, CITED2, CITED4, CIZ1, CKAP2, CKAP2L, CKAP5,
CKB, CKLF, CKLF-CMTM1, CKS1B, CKS2, CLASP1, CLASP2, CLASRP, CLCC1, CLCF1, CLCN2, CLCN3, CLCN5, CLCN6, CLCN7, CLCNKB, CLDN23, CLDN3, CLDN6, CLDN7, CLDND1, CLEC16A, CLEC2D, CLGN, CLHC1,
CLIC1, CLIC3, CLIC4, CLINT1, CLIP1, CLIP2, CLIP4, CLK1, CLK2, CLK3, CLK4, CLMB, CLMP, CLN3, CLN5, CLN6, CLN8, CLNK, CLNS1A, CLOCK, CLP1, CLPB, CLPP, CLPTM1, CLPTM1L,
CLPX, CLSTN1, CLSTN2, CLTA, CLTB, CLTC, CLTCL1, CLU, CLUH, CLUL1, CLVS1, CMBL, CMC1, CMC2, CMC4, CMPK1, CMPK2, CMSS1, CMTM4, CMTR1, CMTR2, CNBD2, CNBP, CNDP2, CNEP1R1,
CNGA1, CNGA4, CNGB1, CNIH1, CNIH2, CNIH3, CNIH4, CNKSR1, CNKSR3, CNN2, CNNM2, CNNM3, CNNM4, CNOT1, CNOT10, CNOT11, CNOT2, CNOT4, CNOT6, CNOT6L, CNOT7, CNOT8, CNOT9, CNP, CNPPD1,
CNPY2, CNPY3, CNPY4, CNR1, CNST, CNTN2, CNTNAP2, CNTNAP3B, CNTRL, CNTROB, COA4, COA5, COA6, COA7, COA8, COBL, COBLL1, COG1, COG2, COG4, COG5, COG7, COG8, COIL, COL12A1,
COL15A1, COL16A1, COL18A1, COL19A1, COL1A1, COL27A1, COL4A2, COL4A3, COL4A4, COL4A5, COL4A6, COL5A1, COL5A2, COL6A1, COL6A2, COL6A5, COL7A1, COL9A2, COL9A3, COLEC11, COLGALT1, COMMD1, COMMD10, COMMD2, COMMD3,
COMMD3-BMI1, COMMD5, COMMD6, COMMD7, COMMD8, COMMD9, COMT, COP1, COPB1, COPE, COPS2, COPS3, COPS4, COPS5, COPS7A, COPS7B, COPS8, COPZ1, COPZ2, COQ10A, COQ10B, COQ2, COQ3, COQ4, COQ5,
COQ6, COQ7, COQ8A, COQ8B, CORO1A, CORO1C, CORO2A, CORO2B, CORO6, CORO7, CORO7-PAM16, COX14, COX15, COX16, COX17, COX19, COX4I1, COX5A, COX6A1, COX6B1, COX7A2, COX8A, COXFA4, COXFA4L2, CP,
CPAMD8, CPAP, CPD, CPEB1, CPEB2, CPEB3, CPEB4, CPLX2, CPN2, CPNE1, CPNE2, CPNE5, CPNE8, CPOX, CPPED1, CPQ, CPSF1, CPSF2, CPSF3, CPSF4, CPSF6, CPSF7, CPT1A, CPT1B, CPT2,
CPTP, CPVL, CPXM1, CRABP2, CRACD, CRACDL, CRADD, CRAMP1, CRAT, CRBN, CREB1, CREB3, CREB3L1, CREB3L3, CREB3L4, CREB5, CREBBP, CREBL2, CREG1, CRELD1, CRELD2, CREM, CRHR1, CRIPAK, CRISP3,
CRKL, CRLF1, CRLF2, CRLS1, CROT, CRPPA, CRTAP, CRTC1, CRTC2, CRTC3, CRY1, CRY2, CRYAB, CRYBA2, CRYBG1, CRYBG2, CRYBG3, CRYL1, CRYM, CS, CSAD, CSAG1, CSE1L, CSF2RB, CSF3R,
CSGALNACT1, CSGALNACT2, CSK, CSKMT, CSMD1, CSMD3, CSNK1A1, CSNK1D, CSNK1G1, CSNK1G2, CSNK1G3, CSNK2B, CSPP1, CSRNP1, CSRNP2, CSRP1, CSRP2, CST11, CST3, CST9, CSTB, CSTF1, CSTF2, CSTF2T, CSTF3,
CSTPP1, CT45A1, CT62, CTBP1, CTBP2, CTC1, CTCF, CTCFL, CTDNEP1, CTDP1, CTDSP1, CTDSP2, CTDSPL2, CTF1, CTH, CTHRC1, CTNNA1, CTNNA2, CTNNB1, CTNNBIP1, CTNNBL1, CTNND2, CTNS, CTR9, CTSA,
CTSB, CTSC, CTSF, CTSH, CTSV, CTSZ, CTTN, CTTNBP2, CTTNBP2NL, CTU1, CTU2, CUEDC1, CUEDC2, CUL2, CUL3, CUL4A, CUL7, CUL9, CUTA, CUX1, CWC15, CWC22, CWC25, CWC27, CWF19L1,
CWF19L2, CXCL12, CXCL16, CXCL2, CXCR4, CXorf58, CXXC1, CXXC5, CYB561, CYB561A3, CYB561D1, CYB5A, CYB5D1, CYB5D2, CYB5R4, CYBC1, CYC1, CYCS, CYFIP1, CYLD, CYP11A1, CYP1A1, CYP20A1, CYP24A1, CYP26A1,
CYP26B1, CYP27A1, CYP2E1, CYP2R1, CYP2U1, CYP39A1, CYP46A1, CYP4B1, CYP4F22, CYP4F3, CYP4V2, CYREN, CYRIB, CYSRT1, CYSTM1, CYTH1, CZIB, D2HGDH, DAAM1, DAB1, DAB2IP, DACH1, DACT3, DAD1, DAG1,
DAGLA, DAGLB, DAO, DAP, DAP3, DAPK1, DAPK2, DAPK3, DAPP1, DAXX, DAZAP1, DAZAP2, DBF4, DBF4B, DBI, DBNL, DBP, DBR1, DBT, DCAF1, DCAF10, DCAF11, DCAF13, DCAF15, DCAF17,
DCAF4, DCAF5, DCAF6, DCAF7, DCAF8, DCAKD, DCBLD2, DCDC2, DCLK1, DCLRE1B, DCLRE1C, DCP1A, DCP1B, DCPH1, DCSTAMP, DCTN1, DCTN2, DCTN3, DCTN5, DCTN6, DCTPP1, DCUN1D2, DCUN1D3, DCUN1D4, DCUN1D5,
DCXR, DDAH1, DDAH2, DDB1, DDB2, DDHD1, DDHD2, DDI2, DDIAS, DDIT3, DDIT4, DDOST, DDX1, DDX18, DDX19A, DDX19B, DDX20, DDX21, DDX23, DDX27, DDX31, DDX39A, DDX39B, DDX3X, DDX41,
DDX42, DDX46, DDX47, DDX49, DDX5, DDX50, DDX51, DDX54, DDX55, DDX59, DDX6, DEAF1, DECR1, DECR2, DEDD, DEDD2, DEF8, DEFB121, DEK, DELE1, DEMA1, DENND11, DENND2B, DENND2C, DENND2D,
DENND3, DENND4A, DENND4B, DENND4C, DENND5B, DENND6A, DENR, DEPDC1, DEPDC1B, DEPDC4, DEPDC5, DEPTOR, DERL1, DERPC, DESI1, DESI2, DET1, DEUP1, DEXI, DFFA, DFFB, DGAT1, DGAT2, DGCR2, DGCR6L,
DGCR8, DGKA, DGKD, DGKE, DGKG, DGKH, DGKQ, DGKZ, DGLUCY, DGUOK, DHCR24, DHCR7, DHDDS, DHDH, DHFR2, DHODH, DHPS, DHRS11, DHRS12, DHRS13, DHRS7, DHRS7B, DHRSX, DHTKD1, DHX15,
DHX16, DHX29, DHX33, DHX34, DHX36, DHX38, DHX40, DHX57, DHX8, DHX9, DIABLO, DIAPH1, DIAPH2, DICER1, DIDO1, DIMT1, DIP2A, DIP2B, DIP2C, DIPK1A, DIPK1B, DIPK2A, DIS3, DIS3L, DIS3L2,
DISC1, DISP2, DISP3, DIXDC1, DKC1, DKFZp434P228, DKK1, DKKL1, DLAT, DLC1, DLD, DLEU1, DLG1, DLG2, DLG3, DLG4, DLG5, DLGAP5, DLK2, DLL1, DLL3, DLL4, DLST, DLX1, DLX2,
DLX3, DMAC2L, DMAP1, DMKN, DMRT2, DMTF1, DMTN, DMWD, DMXL1, DMXL2, DNAAF1, DNAAF10, DNAAF11, DNAAF19, DNAAF3, DNAAF5, DNAAF8, DNAH11, DNAH12, DNAH14, DNAH2, DNAH3, DNAH8, DNAI1, DNAI3,
DNAI4, DNAJA1, DNAJA3, DNAJA4, DNAJB1, DNAJB11, DNAJB12, DNAJB13, DNAJB14, DNAJB2, DNAJB4, DNAJB5, DNAJB8, DNAJB9, DNAJC1, DNAJC10, DNAJC11, DNAJC14, DNAJC16, DNAJC17, DNAJC18, DNAJC19, DNAJC2, DNAJC21, DNAJC24,
DNAJC25, DNAJC25-GNG10, DNAJC27, DNAJC28, DNAJC3, DNAJC30, DNAJC5, DNAJC5B, DNAJC6, DNAL1, DNASE1, DNASE1L3, DNER, DNHD1, DNLZ, DNM1, DNM1L, DNM2, DNMBP, DNMT1, DNMT3A, DNMT3B, DNPEP, DNPH1, DNTTIP1,
DOC2A, DOCK1, DOCK11, DOCK2, DOCK4, DOCK6, DOCK7, DOCK8, DOCK9, DOHH, DOK1, DOK7, DOLK, DOLPP1, DONSON, DOP1A, DOP1B, DOT1L, DPAGT1, DPCD, DPF1, DPF2, DPH1, DPH2, DPH3,
DPH6, DPH7, DPM1, DPM3, DPP7, DPP8, DPP9, DPPA2, DPY19L1, DPY19L3, DPY19L4, DPY30, DPYSL2, DPYSL3, DPYSL4, DRAM1, DRAM2, DRAP1, DRAXIN, DRC1, DRC10, DRC12, DRC4, DRC5, DRC8,
DRC9, DRG2, DROSHA, DSCAML1, DSCC1, DSCR4, DSCR8, DSE, DSN1, DSP, DST, DSTN, DSTYK, DTD1, DTD2, DTL, DTNA, DTNB, DTWD1, DTWD2, DTYMK, DUS1L, DUS2, DUSP1, DUSP10,
DUSP11, DUSP12, DUSP13B, DUSP14, DUSP16, DUSP18, DUSP19, DUSP2, DUSP22, DUSP23, DUSP28, DUSP4, DUSP5, DUSP6, DUSP7, DUSP9, DUT, DVL1, DVL2, DVL3, DXO, DYNC1I1, DYNC1I2, DYNC1LI1, DYNC2H1,
DYNC2I1, DYNC2I2, DYNC2LI1, DYNLL2, DYNLRB2, DYNLT2, DYNLT2B, DYNLT3, DYNLT4, DYRK1A, DYRK2, DYRK3, DYSF, DZANK1, DZIP3, E2F1, E2F3, E2F4, E2F5, E2F6, E2F7, E2F8, E4F1, EAPP, EBAG9,
EBF1, EBF2, EBF3, EBF4, EBP, EBPL, ECD, ECE1, ECE2, ECH1, ECHDC1, ECHDC2, ECI1, ECI2, ECPAS, ECT2, EDC4, EDDM3A, EDEM1, EDEM3, EDF1, EDN1, EDN2, EDN3, EEA1,
EED, EEF1A1, EEF1AKMT1, EEF1AKMT2, EEF1AKMT4, EEF1AKMT4-ECE2, EEF1B2, EEF1D, EEF1E1-BLOC1S5, EEF2K, EEF2KMT, EEFSEC, EEIG2, EEPD1, EFCAB10, EFCAB11, EFCAB14, EFCAB7, EFEMP2, EFHB, EFHC1, EFHD1, EFL1, EFNA1, EFNA3,
EFNA4, EFNA5, EFNB2, EFR3A, EFR3B, EFTUD2, EGFL7, EGFL8, EGLN1, EGLN2, EGLN3, EGR1, EGR2, EGR3, EGR4, EHBP1, EHBP1L1, EHD1, EHD3, EHD4, EHF, EHHADH, EHMT1, EI24, EID1,
EID2, EID2B, EIF1, EIF1AD, EIF1AX, EIF1B, EIF2A, EIF2AK1, EIF2AK2, EIF2AK3, EIF2B1, EIF2B2, EIF2B3, EIF2B4, EIF2B5, EIF2D, EIF2S1, EIF2S2, EIF3A, EIF3B, EIF3D, EIF3E, EIF3F, EIF3G, EIF3H,
EIF3J, EIF3K, EIF3L, EIF3M, EIF4A1, EIF4A2, EIF4A3, EIF4B, EIF4E2, EIF4E3, EIF4EBP2, EIF4ENIF1, EIF4G1, EIF4G3, EIF4H, EIF5, EIF5A2, EIF5B, EIF6, EIPR1, ELAC1, ELAC2, ELANE, ELAPOR1, ELAVL1,
ELAVL3, ELF1, ELF2, ELF3, ELF5, ELK3, ELK4, ELL, ELL2, ELMO1, ELMOD2, ELN, ELOA, ELOB, ELOC, ELOVL1, ELOVL2, ELOVL3, ELOVL4, ELOVL6, ELP1, ELP2, ELP3, ELP6, EMC1,
EMC10, EMC2, EMC3, EMC4, EMC6, EMC7, EMC8, EMC9, EMD, EME1, EME2, EMG1, EML1, EML2, EML4, EML5, EML6, EMP3, EMSY, EMX1, EMX2, ENAH, ENC1, ENDOD1, ENDOG,
ENDOU, ENDOV, ENGASE, ENHO, ENKD1, ENKUR, ENO1, ENO2, ENOPH1, ENOSF1, ENOX1, ENOX2, ENPP1, ENPP3, ENPP4, ENPP5, ENSA, ENTHD1, ENTPD2, ENTPD4, ENTPD5, ENTPD6, ENTPD7, ENTPD8, ENTR1,
ENTREP1, ENTREP2, ENTREP3, ENY2, EOGT, EOLA1, EOLA2, EP300, EP400, EP400P1, EPAS1, EPB41, EPB41L1, EPB41L2, EPB41L4A, EPB41L4B, EPB41L5, EPC1, EPC2, EPCAM, EPHA1, EPHA3, EPHA6, EPHA7, EPHB1,
EPHB3, EPHB4, EPHB6, EPM2AIP1, EPN1, EPN2, EPN3, EPOR, EPPK1, EPRS1, EPS15L1, EPS8, EPS8L1, EPS8L2, ERAL1, ERAP1, ERAP2, ERBB2, ERBB3, ERBB4, ERBIN, ERC2, ERCC1, ERCC5, ERCC6,
ERCC6L, ERF, ERFL, ERG28, ERH, ERI1, ERI2, ERICH1, ERICH6, ERLEC1, ERLIN2, ERLN, ERMARD, ERMN, ERMP1, ERN1, ERO1A, ERP27, ERP29, ERP44, ERRFI1, ERVK3-1, ERVW-1, ESAM, ESCO1,
ESD, ESF1, ESPL1, ESPN, ESPNL, ESR1, ESR2, ESRP1, ESRP2, ESRRA, ESRRB, ESYT1, ESYT2, ESYT3, ETAA1, ETF1, ETFA, ETFB, ETFDH, ETNK2, ETNPPL, ETS2, ETV2, ETV3, ETV5,
ETV6, EVI2A, EVI5L, EVL, EWSR1, EXD1, EXD2, EXD3, EXO1, EXO5, EXOC1, EXOC1L, EXOC2, EXOC3, EXOC3L1, EXOC3L2, EXOC3L4, EXOC4, EXOC5, EXOC6B, EXOC7, EXOC8, EXOG, EXOSC1, EXOSC10,
EXOSC3, EXOSC4, EXOSC6, EXOSC9, EXPH5, EXTL2, EXTL3, EYA1, EYA2, EYA3, EZH1, EZH2, EZR, F11R, F13A1, F2R, F2RL1, F2RL2, F7, F8, FA2H, FAABTP, FAAH, FAAH2, FAAP100,
FAAP20, FAAP24, FABP3, FADS2, FADS3, FAF1, FAHD1, FAHD2A, FAHD2B, FAIM, FAIM2, FAM107B, FAM110B, FAM110C, FAM114A2, FAM117B, FAM120A, FAM120AOS, FAM120B, FAM124A, FAM131A, FAM131B, FAM133A, FAM133B, FAM13A,
FAM149B1, FAM151B, FAM156A, FAM161A, FAM161B, FAM162A, FAM167A, FAM168A, FAM168B, FAM171A2, FAM171B, FAM174B, FAM174C, FAM182B, FAM184A, FAM187A, FAM193A, FAM193B, FAM199X, FAM204A, FAM20B, FAM20C, FAM216A, FAM217B, FAM218A,
FAM219A, FAM220A, FAM221A, FAM222A, FAM227B, FAM228B, FAM229B, FAM234A, FAM234B, FAM241A, FAM241B, FAM24B, FAM3B, FAM3C, FAM43A, FAM47E, FAM50B, FAM53A, FAM53B, FAM78A, FAM81A, FAM86C1P, FAM89B, FAM91A1, FAN1,
FANCA, FANCB, FANCC, FANCD2, FANCE, FANCG, FANCI, FANCL, FANCM, FAR1, FARP2, FARS2, FASN, FASTKD2, FASTKD3, FASTKD4, FASTKD5, FAT1, FAT2, FAT3, FAT4, FAU, FAXC, FAXDC2, FBF1,
FBH1, FBL, FBLN2, FBN1, FBRS, FBXL12, FBXL13, FBXL14, FBXL16, FBXL17, FBXL18, FBXL19, FBXL3, FBXL5, FBXL9P, FBXO11, FBXO15, FBXO16, FBXO2, FBXO21, FBXO22, FBXO24, FBXO25, FBXO27, FBXO28,
FBXO3, FBXO31, FBXO32, FBXO33, FBXO34, FBXO36, FBXO38, FBXO4, FBXO42, FBXO43, FBXO45, FBXO46, FBXO5, FBXO6, FBXO7, FBXW11, FBXW2, FBXW5, FBXW7, FBXW8, FCER2, FCF1, FCHO1, FCHO2, FCHSD1,
FCHSD2, FCMR, FCRLB, FDX1, FDXR, FEM1A, FEM1B, FEM1C, FEN1, FERMT2, FERRY3, FEV, FGD3, FGD4, FGD5, FGD6, FGF11, FGF14, FGF18, FGF19, FGF21, FGF22, FGF9, FGFBP1, FGFR1,
FGFR1OP2, FGFR3, FGFRL1, FGGY, FH, FHDC1, FHIP1A, FHIP1B, FHOD1, FIBCD1, FIBP, FICD, FIGN, FIGNL1, FILIP1L, FIMP1, FIP1L1, FIRRM, FIS1, FITM2, FKBP10, FKBP14, FKBP15, FKBP1A, FKBP1B,
FKBP2, FKBP3, FKBP4, FKBP5, FKBP7, FKBP8, FKBP9, FKBPL, FKRP, FKSG59, FKTN, FLAD1, FLCN, FLII, FLNA, FLOT1, FLOT2, FLRT3, FLT3LG, FLVCR1, FLVCR2, FLYWCH1, FLYWCH2, FMC1, FMN1,
FMNL2, FMNL3, FMO4, FMO5, FMR1, FN3K, FN3KRP, FNBP1, FNDC3A, FNDC3B, FNDC5, FNDC8, FNIP1, FNIP2, FOLR1, FOLR3, FOS, FOSB, FOSL1, FOSL2, FOXA1, FOXA3, FOXC1, FOXD1, FOXD3,
FOXF1, FOXH1, FOXJ3, FOXK1, FOXK2, FOXM1, FOXN2, FOXN3, FOXO1, FOXO3, FOXP1, FOXP2, FOXP4, FOXQ1, FOXRED1, FOXRED2, FOXS1, FPGS, FPGT, FPR1, FRA10AC1, FRAT1, FRAT2, FREM2, FREY1,
FRG1, FRMD3, FRMD4B, FRMD5, FRMD6, FRMPD1, FRRS1, FRS2, FRS3, FRY, FRYL, FSCN1, FSCN2, FSD1, FSD1L, FSIP1, FSIP2, FST, FSTL3, FTCDNL1, FUBP1, FUCA2, FUNDC1, FUNDC2, FURIN,
FUS, FUT1, FUT8, FUT9, FUZ, FXN, FXR2, FXYD3, FYN, FYTTD1, FZD1, FZD2, FZD3, FZD4, FZD5, FZD7, FZD8, FZR1, G2E3, G6PC3, G6PD, GAA, GAB1, GAB2, GABARAP,
GABARAPL1, GABARAPL2, GABBR1, GABBR2, GABPB1, GABPB2, GABRQ, GAD1, GADD45A, GADD45B, GADD45G, GAK, GALE, GALK2, GALNT1, GALNT10, GALNT11, GALNT12, GALNT18, GALNT2, GALNT3, GALNT4, GALNT7, GALNT9, GALNTL5,
GAN, GANAB, GANC, GAPDH, GAPDHS, GAPVD1, GAR1, GAREM1, GAREM2, GARIN2, GARIN5A, GARNL3, GARRE1, GART, GAS1, GAS2, GAS2L1, GAS2L3, GATA2, GATA6, GATAD1, GATAD2A, GATAD2B, GATB, GATC,
GATD1, GATM, GBA1, GBF1, GBX1, GBX2, GCA, GCAT, GCFC2, GCH1, GCHFR, GCK, GCLC, GCLM, GCN1, GCNT1, GCSH, GDAP1, GDE1, GDF1, GDF11, GDF15, GDF2, GDF9, GDI1,
GDNF, GDPD1, GDPD3, GDPD5, GDPGP1, GEM, GEMIN2, GEMIN4, GEMIN5, GEMIN6, GEMIN7, GEMIN8, GEN1, GET1, GET3, GET4, GFAP, GFER, GFI1B, GFM1, GFM2, GFOD1, GFPT1, GFRA1, GFRA3,
GFUS, GFY, GGA1, GGA2, GGA3, GGACT, GGCX, GGH, GGN, GGT1, GGT7, GHDC, GHITM, GHR, GHRH, GHRHR, GID4, GID8, GIN1, GINM1, GINS1, GIPC1, GIPC2, GIPR, GIT1,
GJC3, GK, GK5, GKAP1, GLA, GLB1, GLB1L, GLCCI1, GLCE, GLDC, GLG1, GLI1, GLI2, GLI3, GLIPR1L1, GLIPR1L2, GLIPR2, GLMN, GLOD4, GLOD5, GLRX2, GLRX5, GLS, GLT8D1, GLT8D2,
GLTP, GLUD1, GLYR1, GMCL1, GMDS, GMEB1, GMEB2, GMFB, GMFG, GMIP, GMPPA, GMPPB, GMPR, GNA11, GNA12, GNA13, GNAI2, GNAL, GNAQ, GNAS, GNAZ, GNB1, GNB1L, GNB2, GNB5,
GNG10, GNG12, GNG3, GNG5, GNG7, GNG8, GNGT1, GNL2, GNL3, GNL3L, GNLY, GNMT, GNPNAT1, GNPTG, GNS, GOLGA1, GOLGA2, GOLGA3, GOLGA5, GOLGA7, GOLGA7B, GOLIM4, GOLPH3, GOLPH3L, GOLT1A
